GO Biological Process GeneRIF Predicted zscore
Organism: Drosophila melanogaster
Source: FlyEnrichr
Each entry lists genes predicted for the term from their co-expression with genes already linked to it.

cellularization (GO:0007349): Rox8, FLASH, cos, mbt, drosha
chromatin maintenance (GO:0070827): Cdk1, Nlp, Caf1-55, Hpf1, dUTPase, Art1, CoRest, MRG15
cysteine biosynthetic process from serine (GO:0006535): trsn, beta-PheRS, cpa, Shc, Ssu72
cytoplasmic translational initiation (GO:0002183): Mps1, rin, Cenp-C, mu2, Sas-6
cytoplasmic transport, nurse cell to oocyte (GO:0007303): ball, Klp67A, Incenp
delamination (GO:0060232): pzg, Ino80, nito, Chro, Polr2A
dephosphorylation (GO:0016311): CoRest, ADD1, nito, Prp40, Chro
double-strand break repair (GO:0006302): Sym, feo, Klp67A, Nup154, PolG1
double-strand break repair via homologous recombination (GO:0000724): BubR1, CoRest, Ran, Nup154
double-strand break repair via nonhomologous end joining (GO:0006303): Mps1, Marcal1
drug transmembrane transport (GO:0006855): p115, CaBP1, gammaCOP, Madm, Ppt1
ecdysteroid biosynthetic process (GO:0045456): fs(1)h, spen, psq, kuz, Trf2, Src42A, RasGAP1
ecdysteroid catabolic process (GO:0046344): fs(1)h, spen, psq, kuz, Trf2, Src42A, RasGAP1
ecdysteroid metabolic process (GO:0045455): fs(1)h, spen, psq, kuz, Trf2, Src42A, RasGAP1
egg activation (GO:0007343): feo, Ote, Nup154
embryonic cleavage (GO:0040016): ball, BubR1, pav, BoYb, Pbp49, Incenp
endoplasmic reticulum localization (GO:0051643): Klp61F, BubR1, cmet, Atg16
establishment of protein localization (GO:0045184): Ino80, pzg, Chro, nito
female meiosis I (GO:0007144): BubR1, pav, Nup154, feo, Sym, Cap-D2, Spc105R
formation of cytoplasmic translation initiation complex (GO:0001732): SoYb, mu2, CoRest
fusion cell fate specification (GO:0035156): pzg, Lam, Chro, XNP, Cbp80, Cap-D2, Prp40, Ino80
gamma-tubulin complex localization (GO:0033566): Prp40, polo, Caf1-55, Marcal1
gene silencing by miRNA (GO:0035195): pea, Prp40, cos, Chro, CoRest, mbt, polybromo, FLASH
genitalia development (GO:0048806): chm
germ-line stem cell division (GO:0042078): Nup98-96, dx, slpr
gonad development (GO:0008406): pon
guanine metabolic process (GO:0046098): Src42A, kuz, Vang, Spc105R, Ge-1, pav, pds5
hematopoietic progenitor cell differentiation (GO:0002244): pds5, Klp61F, emb, Nup154
histone H3 deacetylation (GO:0070932): Prp40
histone H3-K27 methylation (GO:0070734): Sas-4, mod(mdg4), Mcm2, nito, CoRest, Nup154
histone H4 deacetylation (GO:0070933): Prp40
histone deacetylation (GO:0016575): nito, BubR1, Chro, pzg
histone demethylation (GO:0016577): Prp40, CoRest, Chro, pnut
histone dephosphorylation (GO:0016576): fzy, BubR1, ball
histone mRNA catabolic process (GO:0071044): Pabp2
histone mRNA metabolic process (GO:0008334): ball, Dis3, Incenp
histone phosphorylation (GO:0016572): nito, CoRest
insulin-like growth factor receptor signaling pathway (GO:0048009): jub
intestinal stem cell homeostasis (GO:0036335): SoYb, wls, hay
intracellular mRNA localization (GO:0008298): Dis3, Ino80
